GFI1B (growth factor independent 1B transcriptional repressor)
Homo sapiens, ChEA3 tissue library, other lower GI

Content: genes co-expressed with the factor in samples of this tissue

Co-expressed genes (300):
SPATA12, CCL16, KRT18P52, IWS1, OR7E100P, BTBD10P2, POLR2J3, C15orf40, AL354828.1, RIPPLY3, THOC5, AC019181.3, AC016772.4, SPN, RNFT2, TRIM73, TNFRSF9, SLC35E3, CTD-2521M24.4, RBM22P2, RPS4XP4, AC007238.1, GTF2IP11, CA5A, CWF19L2,
KCNK6, FAM227A, SDCCAG8, TIPE1, RPL32P3, GUSBP3, RP1-3E10.2, SYAP1, OR5BJ1P, RP11-382N13.6, CYCSP44, METTL8P1, RP11-371E8.2, UBQLN4P1, KRTAP3-1, GRPEL2P2, VN1R104P, PHF20, CNR2, MTND1P17, HAMP, CTC-479C5.12, PPP1R13L, FMO3, WASHC1,
RNF7P1, CHST12, ST6GALNAC2, KRT8P40, WDR62, AC005017.2, RSRC2, BRD4, PTGES3L, SHOX, DALRD3, CICP27, MRPS17P1, DIRAS2, MTND5P2, RIMS2, RPL18AP2, VPS53, KCNK9, AL365202.1, IZUMO2, FAM193A, ZNF665, SPINK9, CMB9-22P13.1,
HINFP, CEBPZ, CACNA1A, CPA5, SDCBPP1, ZKSCAN3, DEFB4A, ZFP64, EID2B, RP11-320P11.1, SCAND2P, AHI1, MPHOSPH8, RPP38, CHKB-CPT1B, TSLIG3C, NUBPL, WDR31, EIF5B, ZDHHC24, ZNF7, SNX22, CFAP221, CYP17A1, BPIFB1,
RPL23AP88, ZBTB8B, NANOG, GIGYF2, MTND6P3, CRCP, ZMYND8, RHD, RP11-506B6.7, ANKRD11, AC073065.3, AC156455.2, ARL17B, ZC3H8, RP11-216L13.16, TMPRSS11B, ZNF8, GOLGA8T, INO80B, RP11-307A17.2, ZPR1, NRDE2, AC013268.3, RAB13, CMTM7,
WI2-89927D4.1, DYNC1I2, ERICH1, GATD1, KB-67B5.12, HMGB1P39, ZIM3, ZRSR2, RP11-648O15.1, DDX10, TBXA2R, GSDMA, CH17-60O17.11, IGHVII-44-2D, CAP2P1, RPAIN, CIMIP5, TMEM212, MGAT4C, KNOP1, HRK, RP11-374M1.10, RP4-701O16.5, GEMIN6, RBM28,
NMT1, DNAJC7, RAD9A, NSRP1, MIR9-1HG, NUDT17, PFDN1, CDK11B, RP11-229P13.2, KRTAP5-9, TRAPPC4, NMT2, C2CD3, AC073264.10, WNT9B, SSTR2, TSLIG1, SLC36A2, FAM221B, NOCT, CLN3, MICU1, AC023491.2, KCNA7, SEC14L6,
MPLKIP, RP11-566K19.12, ZNF26, CTD-2179L22.1, SPIRE2, STPG1, RFC1, MRPS15, AAK1, NBPF9, STAG3L1, ZNF567, FBXW12, METTL22, MORN3, UPF2, POC1B-GALNT4, LYPD5, ZNF382, PYCR3, MRNIP, SGO1P2, NACAP5, RP11-2I17.1, CRX,
RP11-21C4.5, PPIAL4D, VRK3, PPP1R8P1, GS1-388B5.3, SH2D6, RP11-296O14.1, LIN28A, OR7E109P, KLF4P1, RP11-329N22.2, OR7K1P, TRAPPC2, AC009506.2, HNRNPA1P40, U2AF1L4, MRGPRX4, WHAMM, IFT20, NPIPB3, KRT8P26, EIF2S2, GAD2, RP11-467L19.11, RASEF,
RP11-216N14.7, AC111200.7, PHLPP1, FRG1, SAG, AC073464.11, MTRFR, DDX27, TCF7, CFAP300, B3GNT2P1, POLR1C, NMNAT1, RIBC1, MICA, MAPK8IP2, HNRNPMP1, SURF6, ZSCAN5C, GNAL, MAP3K3, ANKRD20A1, CFAP251, KATNBL1P2, RP11-30P6.1,
SNRNP35, TAF8, ICOSLG, MNAT1, CTD-2054N24.1, RP11-124D2.7, OSGEP, DFFA, POM121L8P, SYTL1, LRCH3, TMEM161B, KB-226F1.4, TRBV18, APBA3, PROSER3, NEK5, SNRNP27, RP11-290L7.3, S1PR2, ZC3H13, ELOBP4, MTND4P12, CTC-543D15.1, IFT54,
TAS2R38, PNLDC1, TRBV2, RAD51D, MOBP, AC015922.5, PTGIR, OOSP2, GPR82, SAXO4, CFAP46, HNRNPM, TRMT10B, ERG28, RPL38, FAM161A, AC013474.4, NDUFS5P1, SPATS2, EFCAB11, RP4-673D20.6, RP11-54I5.1, RABL2A, AC073900.4, MGC2752
